microRNA set: ACGCAUU
Species: Arabidopsis thaliana
Database: miEAA, miRBase Seed family mature

microRNAs (1):
ath-miR777
